# sensory processing

Organism: Homo sapiens
Source: Gene Ontology annotations
Aspect: biological process
Evidence codes: IEA electronic annotation; ISS sequence or structural similarity; TAS traceable author statement

Any neural process required for an organism to sense and interpret the dimensions of a sensory experience: modality, location, intensity and affect.

Genes annotated directly (3):
- CHRNA7 (cholinergic receptor nicotinic alpha 7 subunit): involved in, ISS; IEA
- TTC8 (tetratricopeptide repeat domain 8): involved in, TAS PMID:14520415
- BBS4 (Bardet-Biedl syndrome 4): involved in, TAS PMID:14520415

Further genes annotated to more specific terms (1):
SHANK1

Identifier: GO:0050893
Parent terms: is a cognition; part of sensory perception
Child terms with annotated genes: determination of affect (1)
